Wilson-Turner syndrome
Xenopus tropicalis, Alliance of Genome Resources disease annotations

A syndromic X-linked intellectual disability characterized by intellectual disability, truncal obesity, gynecomastia, hypogonadism, dysmorphic facial features, and short stature that has material basis in hemizygous mutation in the LAS1L gene on chromosome Xq12.

Identifier: DOID:0060814
Synonyms: LAS1L-RELATED CONDITION; MRXS6; MRXSWT; syndromic X-linked intellectual developmental disorder, Wilson-Turner type; syndromic X-linked mental retardation 6; Wilson Turner mental retardation syndrome
Parent terms: is a syndromic X-linked intellectual disability; is a X-linked recessive disease; is a gynecomastia; is a syndrome; is a obesity
Evidence codes: IEA electronic annotation

Associated genes (2):
- hdac8 (histone deacetylase 8): implicated via orthology, IEA based on HDAC8 (Hsa)
- las1l (LAS1-like, ribosome biogenesis factor): implicated via orthology, IEA based on LAS1 (Sce), LAS1L (Hsa)
